fimbrial usher porin activity
Pseudomonas aeruginosa PAO1, Gene Ontology annotations

A porin that acts in the assembly of fimbria together with fimbrial chaperone.

Identifier: GO:0015473
Parent terms: is a porin activity
Aspect: molecular function
Evidence codes: IBA biological aspect of ancestor; IEA electronic annotation

Genes annotated directly: enables, IEA; IBA (4):
cupB3, PA4652, cupC3, cupA3
